JEKO1 HAEMATOPOIETIC AND LYMPHOID TISSUE
Homo sapiens, Enrichr library Cancer Cell Line Encyclopedia

Set type: genes highly expressed in a cancer cell line relative to other lines
Resource: https://portals.broadinstitute.org/ccle/home

Genes (338):
MARCHF1 MARCHF9 AACSP1 AANAT ABCG1 ACSS1 ADARB2-AS1 ADAT3 ADGRD1 ADGRG5 ADPRHL1 AFF3 AICDA ALOX5 ANKRD36BP2 AP3B1 APBB1IP APOBEC2 ARHGAP9 ATXN7L2 BACH2 BANK1 BAZ2A BBOX1 BEND4
BICD2 BICRA BLK BMP3 BMP7 C10orf71 C12orf42 C16orf86 C2orf81 C6orf89 CACNA1A CACTIN CARD11 CBFA2T3 CCDC167 CCDC191 CCDC61 CCDC69 CCR2 CCR7 CD180 CD19 CD1D CD247 CD27
CD37 CD72 CD79A CD79B CDC42 CDHR3 CDK4 CEACAM21 CFAP92 CIPC CLDN23 CLEC4A CLECL1 CMTR1 CNR1 CPNE5 CTAG2 CTCFL CXCR5 CYBB DCAF15 DDX41 DDX54 DECR2 DEPDC5
DMD DNMT3A DOK3 DOT1L DPEP2 DPEP3 DTX1 EHMT1 ELF2 ENO3 ERMN ESR2 FAM53A FAM53B FAM76A FBXO10 FCGR2B FCMR FCRL2 FCRL5 FCRLA FES FGD2 FGD3 FLJ41757
FOLR2 FOXN4 FPGS FZR1 GAB1 GANC GATB GCDH GCN1 GCSAM GEMIN7 GGA2 GIMAP8 GLI1 GLRA3 GLYATL2 GPER1 GPM6A GPR146 GPR18 GPR183 H2AC17 H2BC14 H2BC3 H2BC8
H3C2 H3C3 H3C7 H3C8 H4C2 H4C6 HLA-DOA HLA-DOB HLA-DPB1 HLA-DRB6 HMX2 HVCN1 IGHD IGHE IGHM IGHV2-5 IGHV3-72 IGKC IGKV1D-8 IGLL3P IGLV6-57 IKZF1 IL10 IL10RA IL16
INPP5J IRF8 JAML KCNK7 KDM8 KLHDC4 KLHL14 KLRC4 LAMP5 LDB3 LINC00163 LINC00528 LOC100130458 LOC100289187 LOC100505564 LOC100505622 LOC100505686 LOC100505768 LOC100506258 LOC100506405 LOC100506421 LOC100506597 LOC100507468 LOC100507616 LOC100652917
LOC284661 LOC284749 LOC285972 LOC286367 LOC390940 LOC400548 LOC400958 LOC441179 LOC728743 LOC730236 LRCH4 LSP1 LY86 MAGEB2 MAJIN MAP4K2 MARF1 MEIG1 MEX3C MIR600HG MPEG1 MRO MROH8 MRPS18A MS4A1
MSL3 MYBPC2 MYF6 MZB1 N4BP3 NADK NAPSB NFKBID NIBAN3 NIPSNAP3B NKAPD1 NOXA1 NPPA NSMCE1 P2RY10 PARP15 PCP2 PDE4A PHYHD1 PILRA PITPNM2 PKN3 PKNOX1 PLA2G2D PLD4
PLEKHG1 PNOC POLDIP3 POLE3 POLG POMC POU2AF1 POU2F2 PPP1R16B PPP1R9B PPP2R3B PRDM15 PRKCB PRSS30P PSMA8 PTCH1 PTPN18 PYGM RANBP3 RAPGEF1 RASAL1 RASGEF1B RBM20 RBM38 RCSD1
REPIN1 RHBDD1 RHOBTB2 RIC3 RIPOR2 RNASE6 RNASEH2B RNF8 RNFT2 RNGTT RPRML RUBCNL S1PR4 SACS-AS1 SCARNA2 SCN4A SERHL2 SF1 SFTPB SGF29 SGSM3 SH2B2 SH3TC1 SHMT2 SIGLEC10
SIGLEC9 SIRT4 SIT1 SLC25A18 SLC2A5 SLC7A3 SMARCB1 SMARCD1 SMDT1 SNAI3-AS1 SNU13 SNX22 SNX29 SOX30 SPIB SSX3 SSX5 ST6GALNAC6 STARD9 TAGAP TBC1D1 TCAM1P TCF3 TCL1A TCL1B
TERT TFEB TIMM8B TLR7 TLR9 TMEM100 TMEM131L TMPRSS15 TMPRSS3 TNFRSF13B TNFRSF13C TRAC TRAJ41 TRDV3 TSN TTC21A TTLL11 TUBA8 TUBB4A TXNDC11 UMODL1 UPK3A USP28 UVRAG VPREB3
VPS51 WDFY4 WEE1 WHRN WIPI2 WSCD2 XYLT1 ZBTB39 ZNF106 ZNF22-AS1 ZNF296 ZNF653 ZNF775
